# outer portion of medial ganglionic eminence

Organism: Homo sapiens
Source: Harmonizome dataset Allen Brain Atlas Prenatal Human Brain Tissue Gene Expression Profiles
Set type: tissue
Association: gene-tissue associations by differential expression of gene across tissues
Measurement: gene expression by microarray

High expression (1643):
SFTA3, BEST3, GUCY1B2, IKBKE, ZNF367, OR1D5, H4C1, DBF4B, RPA3, CLN6, SUV39H1, KLK4, TIMM10, ATXN3, IGFLR1, SLC22A14, PCIF1, MYBL1, UBE2T, MIR1915HG, RUMY4, TM6SF2, STIL, TFDP2, PCBD2,
NUAK2, H2AB2, H1-3, DLEU1, MCM5, PKN3, RFT1, PLP2, FUZ, H4C8, RLIG1, H2AC11, MRPL14, MXD3, BTD, POC1A, H1-1, PRIM1, TYMSOS, GLCCI1, LRR1, RACGAP1, H2BC12, GPSM2, H1-2,
STX10, IMPA2, ELP5, SFT2D3, SAP30L, LRRC42, IGF2BP1, ARHGEF39, TEDC2, NRARP, MPDU1, RNF26, MRPL23, ING3, HES5, CKLF, FOXM1, CBX2, RAX2, PROSER3, HELT, AOPEP, OR2M1P, SFR1, CKS2,
RNASEH2B, H2AC4, CEP43, EMC9, NCOA5, LOC401127, LOC342541, ANAPC1, NUDT5, BEND7, FZD5, TEF, HADH, TREX1, REEP4, EMG1, TOMM5, DDX11, TDP1, EML3, H4C13, EXOSC8, NTN4, MEA1, FGFR2,
RPP25L, CDCA4, OLIG2, AURKA, LY6G6C, TMEM106C, CDC25B, E2F1, NADK, MRPL17, EME1, H4C6, WDR5, SIVA1, EEF1DP3, RGP1, PRTN3, H2BC11, MIS18A, UBR7, PMF1, POLE2, CHEK2, BLM, TRAIP,
H3C4, H3C2, CNIH4, CKAP2L, MTCL1, H3C7, SLC43A3, TIPIN, KPNA2, VPS37A, TUBGCP3, NEIL3, KRTAP13-2, POLD2, CDT1, CDC25C, ATP8B1, LOC131055, DTYMK, IL33, HPDL, E2F2, SNRPC, COMMD4, APBB2,
SCARNA17, TYRO3, PCK2, C19orf48P, NFATC3, H2BC3, CHEK1, GSX2, RFC5, ZSCAN10, VCF2, RTKN2, HACD4, ZNF511, STK39, GPR15, TMEM123, NME4, HDAC6, SKP2, MND1, GANAB, LIPT2, CENPM, COA1,
SPC24, PPP1R35, ASF1B, DTL, SKA3, PIF1, TMEM256, CHEK2P2, NOP9, TP53I13, NEMP1, EEF1D, HYI, SHMT2, RHPN1-AS1, NAA50, SPEN-AS1, RANGRF, TRA2B, LMF1, MEPCE, MKI67, ADA, DDB2, ZHX2,
PHF19, KIF14, KIF22, SNRPCP2, DHFR, MOB3B, RAD51C, TROAP, CENPN, RNASEH2C, ASAP3, NUSAP1, ASRGL1, CHIC2, MRPS16, PCDHGB4, PAICS, TAS2R31, ZNF256, FANCG, BAX, FAM120C, GINS3, USP41P, H3C10,
CENPL, CCNE2, KRTAP9-4, POLA2, H2AC13, PAGR1, LMNB2, GSX1, HAUS8, MGARP, SLC71A3P, FAM162B, H3C8, NEMP2, NUP210, HASPIN, ZNF321P, FANCI, VEPH1, SNRPD1, ANKHD1-EIF4EBP3, FXYD3, FBXO17, AURKB, HMSD,
CDCA3, SLC9A3-OT1, TXNDC12, PRIM2, MGME1, ELP6, CTH, MTAP, HMGB3P1, KNSTRN, SPDL1, RPS3, HILPDA, HACL2, ORC1, NUDT1, DCPS, HAUS4, CKS1BP6, SPC25, ABHD15, CDKN3, SLC2A4, STK17B, CHAMP1,
RGR, SOX6, VPS37B, ESCO2, TTF2, PLK1, HMGB1P16, KNTC1, OR6V1, POLR2H, CKS1B, H3C3, POLQ, NLRP8, PCNT, CLGN, CDCA2, SPAG5, GINS2, CCNB1, EXO1, BTBD18, VSIG10, MGC72080, DLL1,
BOLA2, SLC25A5P1, KIF20A, HAUS5, DIAPH3, KIF4A, GUSB, LOC643387, SLC25A5, STAP1, CDK4, MYBL2, EIF2D, PHF8, ABCB4, H4C14, DUOX2, MYBPC3, RASA4CP, FBXO5, RAD54B, DONSON, MTFR2, RANBP1, COL9A1,
CDKN2C, H4C9, SEPHS1P4, FLT3LG, LCE1F, DYNLL2, GPC6, MCM6, MBIP, KRTAP5-6, SOX1, ITPRIPL1, NUMBL, TTC31, CENPA, ANG, TCEANC, ELAC1, KLK6, ITGB3BP, TMC3, TOE1, RAD51AP1, KIFC1, H2BC14,
PRPS1L1, DLX1, POLD1, ABL1, RCC1, ZNF17, TK1, AK2, CLN3, DERA, AK4, IFT25, MRPL11, UBE2CP4, GMPS, RORB, ECI1, PLK4, PABIR2, HMGB3P27, DCAF7, THAP7, NRM, CLIC1, RFC4,
PARP2, NKX2-1, TIMELESS, GEMIN6, CEP55, POFUT3, ALYREF, E2F6, SMC2, CLSPN, LOC399815, SLC37A4, H4C4, MCM4, SLC6A9, AP3B1, SAPCD2, AMMECR1, CDK2, CSE1L, H2BC4, H4C2, SEPTIN10, SPR, CXCR1,
CDC23, GTSE1, ING5, ISCA2, SGO1, NOXRED1, TMEM179, H1-5, DNAJB1, SLC29A1, NDUFA6, SNRPB, LOC90834, LSM3, KIF11, KIF20B, POLR2D, PPIAP26, FANCA, H2BC15, SLC9A4, MSH5, OPN1LW, RAD54L, RCC2,
DLX2, ZNF267, IPPK, UBE2S, SCRN2, HMGB3P24, TICRR, H2AC16, MIS12, MCM8, LIMD1, PRPS1, HMGB3P6, SLC4A8, SLC28A1, KEAP1, MCM7, CGN, RPN1, H2AC21, MPHOSPH9, NUP37, RDM1, BARD1, FANCD2,
UQCC3, DERL3, CHCHD3, MVB12A, SKA1, FEN1, XRCC2, CDK6, MSI2, SOX2-OT, THSD4, OSGEP, PKMYT1, ZNF524, NUP35, BORA, TMTC3, SMUG1, KRT35, SUGCT, IQCC, ANKFY1, CENPI, DLEU2, SLC1A5,
LMAN2, POLA1, TPX2, STEAP1, WDR76, ERCC6L, OSER1, ZNF416, PPWD1, SEPHS1, TPRA1, H2AC15, TXNDC2, BIRC5, FBXO24, PLCXD1, ACP1, RNASEH2A, CENPU, MRPL51, DESI2, BUB3, NCAPH2, KIF2C, HLA-DPB1,
SFT2D2, PIMREG, TENT5B, HMGN2, SEC11A, VPS26C, CEP192, GMNN, ATAD5, MAD2L2, DPEP1, ZDHHC12, METAP1D, FGF1, CDK1, HJURP, GK3, LOC100129492, NCAPD2, SMC4, H2AB1, SNX20, SLFN11, ZIK1, PMAIP1,
TRERF1, ATL3, SGK3, SP3, PIGN, CENPV, RRM1, TSLP, CCNK, AGTRAP, NCAPH, HSPA14, DDOST, TJP2, H2AC12, TCEA3, GABPB1, VAX1, RECQL4, TMSB15A, COX14, POU3F4, SH3BP4, MRPS18A, OR7E24,
ICAM4, SP1, CSTF2T, VEGFA, LBR, MBD4, LOC440292, KRTAP5-3, TMEM45A, BCL7C, HEMK2, CYB5R5, TEX19, DSN1, FKBPL, OIP5, UHRF2, OR8B3, CRB1, MLH1, ACAA2, TRIM6, H2AC8, NMU, UHRF1,
CDC45, PAQR7, FAM111B, PPM1D, FBXO43, STK24, KIF18A, ORC6, MAGOH, CCDC34, TRAF2, CPSF7, GINS4, WDHD1, CENPW, HMBS, MTG1, SCCPDH, CDC20, RARRES2, JMJD4, VOPP1, MRPL47, H2AZ1, OR10R2,
GEN1, RAD51, XPO7, GPT2, LMNB1, TAS2R41, AGA, IQGAP3, H2BC17, RBM14, ZNF718, SPATA3, TRIM59, DBF4, NDC80, MCM3, PTTG2, DNA2, ATRAID, CHST14, PHB1, ZNF691, AAMDC, ANKRD2, SLC47A2,
DGKB, METTL1, IKBIP, CENPQ, OR52K2, UBE2NL, LOC389842, ZNF816, CIAO1, C22orf39, SEMG1, LRRC18, ESPL1, CTNNAL1, CENPC, GADD45G, SNRPG, IGDCC4, DYNC2I2, KIF23, RIPK1, NAXE, APOBEC3D, SLX1A, CCDC134,
MSRB1, MPPED2, WWTR1, ILDR2, UBE2C, MSH2, RSRP1, TMEM220, NR1H2, LMF2, REG1CP, BRCA1, TMEM237, C4orf46, DND1, MPST, CHTF18, KMT5A, CCNB2, MDC1, CCDC71, TIMM8A, SIRPB1, OR7E156P, CREB3L2,
RBBP8, HSD17B11, H2AC20, INTS8, RTP4, DDIAS, SKIDA1, SLC30A1, C9orf57, CENPK, OR7E36P, FLJ38668, MS4A1, ARHGEF19, SLX9, PPIE, OR7C2, NDC1, HMGB1, ELL3, RNF187, TMEM97, QTRT2, CEP152, LOC729313,
TMEM60, TYMS, SLC7A3, PLAUR, ZWINT, NUF2, MCM2, INCENP, ASPM, DND1P2, ERH, MRPL45P2, ITPKA, SAP30, CENPO, DPM3, DUBR, MUTYH, JPT2, C11orf96, DDX39A, ARAF, CLDN19, RBMY1A3P, CDC6,
TMEM161A, HUNK, DEK, FAM111A, USP1, HSPA2, H2BC26, SFXN2, OR4A47, NUCB1, TBC1D8B, DAZAP2, GALK1, POPDC1, PTTG3P, DLGAP5, MRPL53, DELE1, LINC00339, ACTN4, CENPH, SHKBP1, IGSF11, STT3A, KCNAB3,
HMGB3, NDE1, ADORA2B, PLA2G3, SMTN, PPP4R1, LIG1, AJUBA, CEP135, NAGA, CHAF1B, SCYL3, CALCOCO2, TOMM6, C12orf60, LOC402644, CFAP97D1, GDF5, EBLN2, CHCHD5, PRELID2, ZW10, UMAD1, TMEM11, GSC,
LOC727820, KNL1, CNNM3, PIP5K1B, RRP7BP, UNC13D, SAPCD1, POLR2J, CDC14A, NCAPG2, STOML2, POLR2J4, TTLL4, ARNT, NMNAT3, EMC6, LRGUK, SACS, CDKN1B, ALG8, C1QTNF8, DIAPH2, JAGN1, ENPP1, DCXR,
CEP85, CENPE, FDX1, MIR924HG, RBBP7, PYGL, CATSPER3, TMEM69, HERC5, CDC25A, ADRB1, SACK1D, KHNYN, LOC727803, HPR, FIRRM, H2AX, RCCD1, CDC14B, FPGS, GMEB2, ZBED3, DNMBP, GPX7, LSM8,
H2BC10, MYO1A, LDLR, AANAT, PGLYRP2, ASXL1, PDGFD, OGFOD2, NLRX1, THOC6, RFX3, PTTG1, EPB41L4A-AS2, DET1, MYO3A, CYP17A1, SMPD4, POLR1H, FEM1B, IQGAP1, ALG14, SYCE2, ZCCHC3, KCNH7, PCNA,
TRPV5, CARNS1, MMP19, METTL21A, CBR4, MTA3, APOBEC3B, OR4X2, MELK, CTAGE9, H2BC9, OR52L1, BRCA2, TACO1, REST, MSH6, DEPDC1B, PBK, ACOT11, AIRIM, NSMCE4A, LMAN1, FOXI3, JAM2, SLC39A9,
HAPLN3, CYP3A43, BUB1B, IFT80, RP2, H2BC21, MAPK1, MYO1B, TMEM138, ENY2, IQCB1, TMEM223, FANCB, TMEM243, EFCAB11, SRY, DRC8, DEPDC1, JADE1, KRTAP5-11, TMEM263, TIMCCP1, BIN3, TRMT112, PECR,
C2orf72, PDLIM1, RWDD3, GALNT12, MYCNOS, ZNF572, YIF1A, EMC3-AS1, SLC12A3, MRPL22, C4orf50, DSCC1, NHSL2, E2F7, OR4C15, FGGY, HMGB1P1, MCM10, COL1A2, DUT, NENF, SNHG10, CTDSPL2, DARS2, NUDT21,
UMPS, HAT1, TSKS, TMEM198B, H2BC5, LAX1, TSPAN12, BANP, SOX21, RECK, DLX5, HDAC1, CNPY3, ASAP1-IT1, DEGS1, HSD17B8, TRIOBP, ZC3H12C, GLO1, KDELR1, KIF15, BCL2L14, DNAAF3, CDC42EP4, OR10V1,
LINC00942, PPP1CC, GSTO1, PGAP3, NUP98, IKBKB, PYCR1, TONSL, KBTBD12, THUMPD2, BCL2L12, INTS7, AHSG, DERL2, CEACAM7, NKPD1, TOR2A, SF3B1, TMPO, UBXN8, BMF, PPIH, RBP5, CEP76, BTG3,
AKR7L, KRT10-AS1, C1orf56, CTNS, PPIP5K1, MIS18BP1, DPH3P1, SIM1, PHYHD1, SLC29A2, LOC728819, PIM1, CCNA2, FMR1NB, PHTF1, XPO4, ALG3, C8orf88, NUP43, MBOAT1, AFG2A, SEM1, SDC4, HROB, TEAD2,
MN1, ITFG2, CLPSL1, WDR86-AS1, IPO11, ZNF660, CCDC167, TRMT112P6, TTI1, HMGN2P46, FAM117A, GEMIN4, SOX2, LRP1, SFMBT1, SYTL4, EED, PRM1, CDC7, PERM1, TMEM39B, NLRP6, PABPC4L, METTL25B, NOC3L,
HMGB2, PPP1R13L, SALL1, TMEM79, RAB34, TEDC1, OOEP, LEAP2, CD82, ZNF76, UGT1A9, SLC20A1, HS2ST1, PMPCB, TOR1AIP2, TOP2A, MYH4, SLC35A4, PRDX6, PTBP1, SLC16A5, ALDH3B1, CCNA1, WNT3A, CNOT10,
CTDSPL, ALDH16A1, OR10A6, CEP20, HMGB3P30, H1-4, ANAPC10, POLD3, PID1, IMPG2, RFC3, ZNF805, BUB1, ZNF219, TUBB4B, CIP2A, ZSWIM5, TMCO4, METTL23, CDKAL1, DNAJC5G, RNF139, HINT2, H2BC6, ABCC6,
PDLIM3, CSTF1, H2AC17, NEK8, SNORD22, OR10C1, ANP32E, EXOSC9, AKR7A3, LOC126170, ATG4C, EPHX2, TOMM20P4, FDXR, DNAH11, USP18, FLT4, RFC2, RPL39L, PTRH2, BRIP1, RBMX, KIR3DL3, ZNRD2, JMJD6,
LIPT1, OR4A15, XRCC5, IDH2, TSHR, COPZ1, APH1B, ERLIN1, ZNF576, H2AC7, TRAF3IP2-AS1, NCAPD3, TRMT5, ACSM3, SNHG1, RPA4, HAAO, LIX1, OR10G3, NKAPP1, LTO1, RNF135, TACC3, CCND2, KATNIP,
FADD, LOC100272216, IRAK3, KATNA1, GNL1, TEN1, POM121L9P, ZMYM1, MASTL, PTAR1, MAP3K20, POLI, H2BC7, OR8U9, MFNG, NUP85, CASC2, TBL2, ARPIN, DNPH1, OXER1, ARL6IP4, LCT, PEAR1, ZNF410,
AKR7A2, WWC3, PPAN-P2RY11, FOXN3-AS1, C3orf85, S100PBP, IVD, CSAG4, BSG, CTAGE4, DNAJA1, LRRC10, CNTRL, CD300E, LSM4, SIN3A, PPT1, SELENBP1, CCDC9, CHTOP, MRPL9, H2BC13, HMMR, AAAS, CELA2B,
IRGM, ODF4, CMKLR2, SLC25A40, KRTAP8-1, CEP112, RRAS, DDX11L2, RBM28, C21orf58, PPIAP31, NXT1, PTCRA, ATP5PF, ARHGAP19, H3C6, PPP2R5C, SAG, URM1, CTDSP2, CYC1, NEK2, ARFGEF2, KANSL1-AS1, SLC22A13,
FADS1, PRDX4, WDR62, VPS54, OSTCP1, MBD2, RIMKLA, SF1, ZMAT5, B9D2, PAOX, TST, SLC16A1, CRTAP, KIAA0586, GALNT6, RXRA, CPSF1, PIGV, ARAP3, TMEM18, SPECC1, DMC1, H4C7, CBR3,
TAC3, ATPAF2, GOLGA8IP, NUP107, MIF4GD, GHRH, ALMS1, NUBP1, LOC643997, FAH, ASXL2, TOX3, TIMCC, PTPRS, MRPL57, ADSL, PLA2G4D, POLR3K, JRK, ATAD2, KRT7, THG1L, PCLAF, USP39, SASS6,
RMI2, UBTD2, G6PC1, OVOL3, NPSR1, UNC119B, MAD2L1, ZNF384, PARL, H2AZ2, WWC2-AS2, ABT1, CREB5, SLC6A8, OR6K2, CTSV, AIF1L, MRPL58, PCOTH, PDK3, GALM, ACCSL, ZNF688, TEFM, C18orf54,
TUBGCP5, SLC7A11, SUPT20HL1, TEX30, TXNL4A, DKFZP434F142, CEP83, INO80C, KRTAP3-1, EXOSC7, AUP1, KXD1, PRKAA1, PPP2R3C, PDIA6, PHGDH, PPCDC, RFWD3, ZNF22, MRPL15, SUCLG2, DPP7, FZD2, TOB2P1, BCHE,
NR1D2, ARX, SLC3A2, BTN3A2, HMGN2P15, SPA17, PARS2, FCN1, LOC729915, ZBED10P, ZNF274, ATP8B2, MMRN1, IFNA1, CEP41, NR2E1, RGS3, DNAJC9, ABI3BP, EZH2, CCDC8, SMIM19, DNAAF11, PCBP2, RNF130,
TMEM165, UBR2, DHRS3, MON1B, GIN1, LIN9, SUV39H2, FGD3, DZIP1L, GSR, RENBP, NUP205, LSR, TBC1D2, CYP4F12, KIAA0319L, SMO, SLC25A35, RND3, LSM2, RAD18, SMC5, OR10J5, TMEM107, DCLRE1A,
MIR1-1HG, ATP13A5, ZFP36L2, WAPL, PNP, PRADC1, RBMS2, AAR2, TMEM95, RRM2, ZGRF1, FNTB, MID1IP1, SLC26A7, LAS1L, BAG2, SPINK8, GATA5, MAF1, NES, DHODH, LAG3, YBEY, CBX8, PHF10,
ADPRS, MRPL27, PLEKHA2, ANP32A-IT1, METTL17, AGPAT5, ICAM3, EMP3, ZNF473, MFGE8, POLR1A, MORN1, HDAC3, LINC01465, LLPH, HAP1, MRPL46, ECHDC2, RLIMP3, ENKD1, TMEM101, FANCM, PLIN5, PFN2, DMAC2,
DOCK1, RTRAF, KCNA10, CFAP100, GHR, TEKT4, SPRTN, OGG1, CDA, PROM1, OR8B8, HMG20B, TMEM35B, RBBP4, LMO1, AIRE, CIB1, SERTAD1, DCLRE1C, IFNA16, B4GALT1, ZNF519, PRAMEF7, C5orf34, MCEE,
MDP1, KMO, ATP1A1-AS1, WDR4, NPPA, WFDC10A, LOC644422, C1GALT1C1, ACYP1, SIX3, PGK2, CA7, CCR3, DCAF13P3, PFN4, GSTZ1, CSAG1, MOCOS, HSD17B3, WEE1, GLRX5, VTI1A, NCAPG, PPIF, CALML4,
GLDC, H4C5, EPCIP-AS1, ZNF232, CACNG6, C2orf68, CARD8, ZNF581, LYZL1, SULT1C4, PIH1D1, H1-0, DHDDS, CIBAR2, TTK, OR4D5, SLC30A2, AKNAD1, TLE6, UGGT2, LITAF, ZNF549, C1orf35, JPH2, BRAT1,
TCF19, RASSF3, CTRC, SELENOK, PRSS21, ANAPC15, TBC1D31, SFRP2, OR2A1, LOC220729, LRRC30, TCF3, RAB32, LOC730268, FXYD1, ZNF628, TFAP2E, RNF114, MNS1, KIZ, CAPN2, INPPL1, SIGLEC14, TMEM80, SPPL2A,
PTPN13, EEF1AKMT3, FREM2, SERPINA11, TP53TG1, PRELID3B, CTAGE11P, KRTAP9-2, KMT5C, ATP6V0A2, GSTK1, SLC16A4, RPLP0P2, SNRPD3, PHB2, LTA4H, LACTBL1, ADAMTS12, CABP4, ACSF3, SSH2, ATF3, SNORD14E, PPIL3, WDR35,
H1-10, MSGN1, BANF1, SLCO2A1, SH3TC2, UCP2, INF2, RRP7A, PRKD3, OR7A17, WDR5B, KRTAP4-4, STPG4, NYNRIN, TCTN3, MED7, MBOAT4, NCBP1, APRT, OPN4, TMEM238, RCL1, ADGRV1, CYBA, SCAMP2,
PROSER1, CMTM3, OGFOD3, OSTC, ARL4D, TEAD3, HELLS, FAM53C, CMTM6, SPART-AS1, LXN, SPATS1, OMA1, PRSS53, ELN, CRLS1, TMEM218, LOC100270746, ATE1, OR8D1, IZUMO2, ITGAE, PABPC1L, CTNNA3, TCAIM,
PRMT5, ENO3, KIAA1328, CKAP2, LZTFL1, KRTAP12-2, RNF170, ANGPT1, NEDD1, PSRC1, NBR2, PPP1R1C, CIMIP6, AXL, NBPF22P, RIBC2, NNAT, SHCBP1, PLIN2, TMBIM6, CORO1C, OR6W1P, PRODH, MED21, NEDD4,
UQCRC1, MANEA, ST7L, H2BC8, TRIM64EP, RMI1, BST1, RUFY1, FBLN5, SLC38A5, CHAF1A, HOMEZ, ATG4D, TMEM179B, CHAC2, SEMA5A, MAGEA2, LOC729088, MUC1, KY, GAD2, SF3B5, SPINK1, MBNL3, MAVS,
LOC728613, RNPEPL1, CDCA7, ALG2, TPP1, NPC2, SPATA25, XPO1, SNRNP25, NPAP1, IFRD2, ACSS1, EFNA4, LOC149351, GGCX, BTN1A1, ZNF503-AS1, KIF13A
